Factor: DBP (D-box binding PAR bZIP transcription factor)
Species: Homo sapiens
Database: ChIP-Atlas target genes
Method: ChIP-seq peaks within 1 kb of the transcription start site, averaged over public experiments; at most 1,000 genes are listed

Genes ranked by mean peak score (847):
NPAS4, XKR7, IQSEC3, MTRNR2L2, MTRNR2L8, CELSR3, HTR5A, RAB37, L1CAM, CPLX2, GLRA1, SCRT1, RANBP3, CHGB, BARHL1, EPHA10, NTSR2, CCDC92B, CHRNB2, MAPK8IP2, GRM1, SCRT2, HES3, NPPB, LHFPL5,
ANK1, PTPRN, SLC12A5, CHRM4, MMP24, SST, SRRM3, SNAP25, OGDHL, UNC80, VGF, VWC2L, KCNK12, TMEM181, PDE1C, RGPD2, RGPD1, KDM3A, STMN3, DNAJC6, PRMT5, SCGN, ZFYVE27, CHGA, SLC39A3,
RNF130, HEATR5A, TINF2, HS3ST2, HMGA1, SEZ6, TMEM179, HEMK2, GPR6, DTD2, AATF, MARCHF4, STX16, SLC7A6OS, PRMT7, MFF, EVI5, ODC1, CDIP1, PGBD5, CYB5R4, PMVK, PIK3R3, PTPRS, POLR3E,
IPO4, SCG3, GTF3C3, EIF4A3, HPCA, ARFGAP3, SNRPB2, LEMD3, SRSF2, MFSD11, RBM28, PLEKHM3, GCFC2, NSUN5, GRIA2, STK25, KATNA1, ANKRD36C, SNRPB, RABGGTA, PTDSS1, MTERF3, ABCC6, CCNL1, SRSF6,
H4C12, SNX5, MGME1, KLF11, CWC25, NRSN1, TOP3B, H1-4, NOL10, DHRS2, TOMM5, DHDDS, PCNA, RFC1, NET1, GJA10, DDX1, TIGD1, FMNL3, EIF4E2, ZNF23, C10orf88, ACTL6B, AARS2, HDAC2,
SPOP, SAYSD1, LDHA, IKZF3, HDAC4, BRMS1L, FAM227B, DTWD1, PMS2, AIMP2, HECTD1, EIF3B, NMS, DHRS4L1, SCAND1, C19orf53, GOPC, FUS, CEP295, ABCA3, SLC25A21, ID2, EZH1, TM9SF1, POLR2C,
IRF9, MDP1, RSAD1, WTAP, TFRC, SOD2, TUBGCP3, KANSL3, TOB2, GARS1, WDR36, NBPF1, SYNDIG1L, PDCD2L, NEURL2, CTSA, ALG1, PRDX1, GNPDA2, FANCL, PSMF1, OPA1, GGA2, ZCCHC7, SLC25A10,
H4C5, CRH, SRSF1, NCOA5, SIRT4, SEZ6L2, ASPHD1, LDAH, RBM12, CPNE1, AKAIN1, GTF3A, SRP19, FDXR, WDR74, WDR45B, FAM120B, EFTUD2, DNAAF19, RSPH3, NOL7, ANKRD36, TMEM186, PMM2, SKP1,
TMEM177, PMS1, ORMDL1, RHOB, STAT3, NGDN, PIGF, H4C2, CRIPT, UTP11, GMIP, RBM45, FASTKD2, NABP1, CENPA, BSN, ZNF292, FAM163B, TMEM242, PNN, PNPT1, SNF8, SVOP, RMND5A, H4C15,
H4C14, AP5S1, PTP4A2, TRIM67, CERS6, MED23, H3C3, USP14, TTI2, MEIS1, NDUFA12, ZNF468, SMIM26, HRH3, H4C3, CDCA7, ZNF286A, E2F3, C12orf57, PHF1, ZNF165, XKR4, H4C11, SPAG4, HBQ1,
H3-3B, ESYT3, COX5B, TTI1, RPRD1B, MAT2A, LUC7L, KNL1, HOMEZ, SCAMP5, GGACT, CMTR2, AP3S2, SLC44A1, MRPL44, ALDH7A1, TMX3, STK4, PET117, KAT14, CCDC102B, PSMD3, PCNX4, SNX17, PKP4,
EIF2B4, HSPA1B, NUF2, ZNF253, USP37, TRMT61B, MEST, CNOT9, CLK1, CALM2, SRP54, POLR2J3, EAPP, DUS2, DDX28, CITED2, SPTSSA, FILIP1L, XRN2, RTEL1, P4HA1, CC2D1A, BRME1, SLC25A51, S100A8,
NHLRC1, GRM2, CCDC66, ACY1, SSBP1, RABL2B, RAB5IF, NDUFS7, NUCLEOLIN, MIPOL1, CPPED1, COX16, RBBP9, POGK, MRPL19, ATP6V1B2, SLBP, HES6, H4C4, H1-2, FOCAD, ENO1, NEU1, MRPL53, LMCD1,
DAXX, YTHDF1, PLLP, HDDC2, GPR78, ARL6IP1, TATDN3, NSL1, NDUFS3, KBTBD4, SEC14L1, SAR1B, PUM2, NPDC1, KIZ, FBXO33, FBXL17, CPQ, SURF6, NFATC3, CDK5RAP1, WDR35, TPH2, THUMPD3, SRSF7,
PSMD12, DHRS4L2, ZNFX1, THADA, PRRC2B, C16orf46, MRPL58, JPT1, DPP9, ACSL3, ACBD6, TOMM7, ATF2, ZNF589, ZCCHC3, TOP1, SPRYD4, MRPS18C, HELQ, EEF1AKMT4-ECE2, EEF1AKMT4, ALG3, VPS36, SCFD1, GEMIN2,
FBXO4, UQCC6, SLC25A13, PTPN18, PAQR4, MRPL20, MAP2K2, GID8, FAM177A1, DIDO1, TSPAN10, SUPT3H, NPLOC4, MYH7B, GSS, GINS3, HAPSTR1, BNIP1, APOB, TM9SF4, PSMB5, L3HYPDH, JKAMP, ZNF783, ZNF337,
WASHC2A, RRP15, POR, NUP54, NPM1, MTF2, KIN, ATP5F1C, ZNF212, TSEN54, RPS3, RPL22, NDUFC2-KCTD14, NDUFC2, CASKIN2, TTC33, SMG8, SAMD4B, NXF1, NRL, MOGAT1, G6PC3, SIKE1, NUP35, CCDC88C,
AP3B2, AP1G2, RBBP6, PALB2, EXD2, DCTN5, CISD1, PEX3, NOP14, GRK4, ADAT2, NIP7, LRRC1, EXOC2, COG8, BRF2, UBE2Q1, RPS15A, XRN1, TMX4, SGK1, NOMO3, NOMO2, NEU4, MOCS1,
KIAA1958, ITGB3BP, EFCAB7, DBI, CTXN1, COPS7B, HSDL2-AS1, C2orf76, C15orf40, MTRFR, ATIC, MTLN, LRP2BP, EML4, ANKRD37, SNRNP70, RMDN3, RAD50, PSMA1, PM20D2, PDE3B, NME1-NME2, NME1, NID1, EPM2A,
ZC3H7A, SDHC, PSMD9, MIA2, HPD, RLIG1, TSEN15, RPS6, RPL31, RPL10A, GALK2, EXOSC6, COPS2, TAF1C, SUGP2, SMC5, SERPINA1, POLE4, PDP2, NUDT1, MTHFD1, MRM2, GORASP2, GINS1, ARMC6,
APMAP, IFT56, RPLP1, PPP4R3A, MRPS31, LAMP1, EPRS1, TMEM230, STK38, NUFIP2, NGRN, NELFA, NANP, MSL2, GADD45A, G2E3, EIF4A1, EEF2K, WIPI2, TUBE1, TMEM169, SRP9, RTF2, RRN3, RPS7,
PECR, HNRNPH1, FAM229B, COMMD1, CCT4, RAD54L2, PNP, KRR1, DDIT4, CSTF1, AURKA, SEC22B, RPL29, NHEJ1, IARS1, HM13, FITM2, EMSY, ZNF219, ZGPAT, TASOR, SLC25A3, RRP1B, PSMD6, MOGS,
MITD1, KCTD2, HSF2BP, GTF3C6, TSLIG3C, ATP5PD, ARFRP1, USP10, TRMO, TBC1D19, PLD6, KLHL27, IMP3, EFCAB13, AGK, SLC1A5, NUDT15, NDUFAF5, MSH5, FUT8, ESF1, DPY30, DHRS4, CNPPD1, ATP5MC2,
TRIM26, SYP, RUSF1, RPL27, RAB35, PWP1, KMT2C, HEXA, GDAP1, C11orf65, YAE1, SNRPD1, LAMTOR5, KDM1A, HNRNPC, HEATR6, GMCL1, DCUN1D5, IFT38, WDFY1, TMEM14A, SF3A2, RWDD1, PRKDC, POMT1,
PLEKHJ1, MTIF2, MCM4, ASAH1, AFF4, ACAD9, XRCC5, UBAP2L, TKT, SYS1, RBM18, NOP9, MRRF, MESP2, LTV1, IST1, DHRS1, CNTRL, C5, LTAP1, ATAD2B, TMA16, SHF, SETD6, LOC112694756,
BORCS7, ATRN, RPS15, RPL37, MTFR2, MAVS, COG7, CCDC107, ANKAR, ABCB6, WASHC2C, UMPS, TANK, SLC30A6, ATXN2L, ANKRD39, TMEM18, KAT5, H2AC19, H2AC18, EXOC7, ATG7, UQCC2, THNSL1, SLC24A1,
RAB4A, METTL5, INTS14, ID1, EDEM2, AMZ2, ADAM17, VPS16, UGT2B10, PCED1A, NDUFAF1, LOC100287896, LIPT2, INTS12, GSTCD, RAB8A, METTL26, KDM8, HHIPL1, GPCPD1, EXOSC3, CCDC85C, BBS1, AMD1, UBR4,
TTLL4, SF3A3, ROMO1, NFS1, MAP1LC3B, GTF3C4, FBXO31, DDX31, DDRGK1, DCP1B, CLCN7, C4B_2, C4B, ZNF770, SULT1A1, MRPS5, MRPS18B, DAD1, PCYOX1, NQO2, LRRC37A3, HNRNPA1L2, DUSP3, B3GAT3, ATP6V0D1,
ACYP2, RGPD8, RGPD5, PPWD1, PIGU, NCOA7, CENPK, ZKSCAN8, TMEM182, THUMPD2, RBM25, RAB3GAP2, POU4F1, MRPL45, SLC67A2, ADSL, ZNHIT6, RPL13, PGRMC2, MRPL3, HSPA2, HINFP, DCAF11, AIP, VARS2,
TUT1, TRIP4, TMEM106B, THUMPD1, PABPN1, KIAA1586, EIF3D, COPS8, ZNF621, TRPC4AP, TMEM208, PSMD8, NCK1, FBXL9P, HMGCR, ESCO1, CNPY3, TRAPPC2L, RPL12, RAMAC, MVD, LRSAM1, IFT172, GALNS, ACTR5,
STK17B, SLC60A2, ENOSF1, XYLB, TCFL5, NUBP1, MRPL17, SLC3A2, RANBP2, KANK1, DENND6A, BTBD1, ZNF425, ZNF398, TRMT11, PRORP, PPP2R3C, NUP62, IL4I1, CSNK2A1, ATF5, ARL17B, ARL17A, NFAT5, MTX2,
MRPL12, KPNA5, KIAA1191, IMPDH2, FRG1, KCTD5, ETFDH, C4orf46, ANAPC11, ALYREF, ZNF2, VPS25, TRIM74, SOX12, NCSTN, COPA, COIL, CBFA2T2, STYXL1, RAF1, PYURF, PIGY, MRPS23, HERC3, GET4,
CUL9, ZNF133, TCAIM, SELENOW, CTH, CIAO2B, CES2, ZC3H15, WASHC4, CYP20A1, CCNC, CAVIN1, NCOA3, HAUS4, FOXJ3, CLN5, BAIAP2, OSGEP, NDUFAB1, MXD1, APEX1, ZBTB45, RBP4, LPIN3, C1QBP,
ASCC1, ANAPC16, ZNF84, TDRKH, SETX, RNF149, ANKRD42, SCP2, PPP1CB, HASPIN, H2BC8, H2AC8, GTPBP4, CYP7B1, MRPS21, INO80C, DNAJA1, APTX, RIPK1, F2, MBIP, CEBPZ
